Gene set: Advanced Head And Neck Carcinoma
Species: Homo sapiens
Database: Harmonizome dataset DisGeNET Gene-Disease Associations
Link: https://www.disgenet.org/browser/0/1/0/C4329280
Set type: disease
Association: gene-disease associations curated from genetic association studies
Measurement: genetic association by data aggregation from genome-wide association and other genetic association studies

Genes (24):
- AGRP (agouti related neuropeptide)
- ALB (albumin)
- ARTN (artemin)
- CD44 (CD44 molecule (IN blood group))
- CDKN1B (cyclin dependent kinase inhibitor 1B)
- CDKN2A (cyclin dependent kinase inhibitor 2A)
- COL18A1 (collagen type XVIII alpha 1 chain)
- CYP39A1 (cytochrome P450 family 39 subfamily A member 1)
- EGFR (epidermal growth factor receptor)
- ERCC1 (ERCC excision repair 1, endonuclease non-catalytic subunit)
- ERCC4 (ERCC excision repair 4, endonuclease catalytic subunit)
- GSTP1 (glutathione S-transferase pi 1)
- HSPD1 (heat shock protein family D (Hsp60) member 1)
- ING5 (inhibitor of growth family member 5)
- KRT20 (keratin 20)
- LIAT1 (ligand of ATE1)
- MAPKAPK2 (MAPK activated protein kinase 2)
- MDM2 (MDM2 proto-oncogene)
- PECAM1 (platelet and endothelial cell adhesion molecule 1)
- SHOX2 (SHOX homeobox 2)
- TP53 (tumor protein p53)
- TP53BP1 (tumor protein p53 binding protein 1)
- XIAP (X-linked inhibitor of apoptosis)
- XRCC6 (X-ray repair cross complementing 6)
